Organism: Danio rerio
Source: FishEnrichr library Phenotype GeneRIF Predicted zscore
Set type: genes predicted for the term from their co-expression with genes already linked to it

Genes (75):
actc2, alcama, aqp8a.1, avpr1aa, bmp10, cav1, cav3, cdh2, cdh5, cmlc1, dlst, dtnba, dusp6, fgf3, flncb, gapdh, gas6, gata4, gata5, gata6, ghrb, gna12a, gpib, heg1, hsp90aa1.1,
hspb11, hspb7, il6st, itga5, jam3b, kank2, kcnh6a, lrrc39, macf1a, mcamb, mef2ca, msrb3, mustn1b, myh10, mylk3, myo18aa, myo18ab, myo1cb, myo1ea, nkx2-5, notch1b, nppa, nppb, pgk1, plekha7a,
popdc2, ppp2r3a, pth4, rbm24a, rnf207b, rock2a, sgca, smyd1b, styxl2, tbx20, tbx5a, tek, tgfb2, tgfb3, tmem88a, tnnt2a, trim63a, trpv4, unc45b, vclb, vdac2, wnt2ba, wnt2bb, wwtr1, zeb1b

Gene set: cardiac muscle cell action potential
